SNAI2 (snail family transcriptional repressor 2)
Homo sapiens, ChEA3 tissue library, liver

Content: genes co-expressed with the factor in samples of this tissue

Co-expressed genes (300):
WNT5A, SLITRK6, STXBP6, CERCAM, DSC3, OR2T10, RPL29P19, JPH2, SLC27A6, KRT223P, COL5A1, IRX2-DT, CPXM2, KRT6A, PTGES, CCDC80, IRX2, OR2T5, SMCO3, NTF4, A2ML1, SEMA5A, L1TD1, UBL3, TMTC2,
OR7C1, DSG3, RECK, KRT5, KRT17P1, TENT5B, CDSN, VGLL3, CASQ1, ANXA8, IGFBP3, PRR15, ASAP3, GRHL2, FBN1, ITGB6, OVCH2, COL17A1, PKP1, PORCN, BEAN1, BNIPL, AC087650.1, NME2P1, SLC1A6,
XG, BMP1, RP11-339B21.8, THBS3, MFAP5, ADAMTS6, SLC2A1, CDON, KRT17P2, RP5-1155K23.4, ATP2B4, LAMA3, TBX18, KRT14, XAGE2, EFS, P2RX2, RP11-807H22.6, EMILIN2, CACNA2D3, LRRTM3, GABRP, TNNT3, RP11-438L7.3, TNS4,
ANXA8L1, TMEM43, SCEL, CD248, IRX1, CTB-60B18.22, POU3F1, CYP26B1, SSTR4, AHNAK2, ANKFN1, ZBED2, SLC39A2, KRT24, GPR78, OR2T35, GJA5, OSR1, MARVELD1, TIMP3, NYNRIN, RP5-944M2.4, LYPD3, KCTD1, PROM2,
C5orf46, KANK4, CLEC1A, MFAP2, CORO6, AC004870.5, ERVV-1, TGM1, KCTD4, COL1A2, VTCN1, CCDC89, GRAMD2B, CCN1, TCEAL4, WFDC6, MOXD1, GRAMD2A, KCNIP3, CHST2, C8orf58, OR7E91P, GOLGA6L2, TEAD3, SPINT3,
IVL, BOLA3P2, LAYN, SAMTOR, KRTAP2-3, CLEC7A, CRISPLD2, TH, WNT2, PTK7, PRELID2P1, IL38, SEMA3C, P4HA2, UCN2, CHIAP2, CAPS, CMKLR2, KCNMB4, NOG, ZNF395, RGCC, FGF11, TEX13A, PSG5,
STYK1, KCTD16, TCEAL3, METTL21C, CLXN, ANXA1, COL7A1, MXRA8, CITED2, ST6GALNAC3, GCNT1, WWC3, SPEG, CADPS2, PAGE3, SLC18A3, COL3A1, GJB3, OR10A3, NEU2, CFAP300, CGB7, CDH10, AHDC1, FAM181B,
FUT8, NSG1, TRIM63, ADGRF4, LAMC2, ENPP1, APOOP4, PLAGL1, NOD2, B3GNT9, GPX7, NECTIN4, SRGAP2, ATP10D, ADAMTS7P3, ALCAM, CCNG2, DSC1, MNMIP1, OR7E155P, MARCHF10, HCFC1R1, OR14I1, PLA2G4A, FANK1,
ZNF436, SRGAP2C, MGAM, TGM4, NFATC4, KRT16P5, PXN, UBASH3B, OR9G1, CAPNS2, ZBTB47, CTF1, PRR16, ZBTB4, LHFPL6, EPGN, ITGAV, ODAPH, AC234582.2, DEFB4A, CAPG, ASAP2, DSC2, NRCAM, VLDLR,
GALNT13, OR2T11, ZP4, KCNK12, MXRA5, RP11-552J9.1, KRT6C, ADPRH, FTHL18P, NDUFB4P11, ERCC6, ARMCX1, FAP, PLEKHG4B, CDKN2B, PPFIA4, TES, SACK1B, KLK3, CABCOCO1, TOM1L2, ABI3BP, GPX8, SPARC, OR2W5,
UPK3BL1, PLCD1, ZNF827, AC005034.2, PRX, THBS1, OPTC, MAML2, GREB1L, CDC42EP5, PLSCR5, RRAS, ALOXE3, PHETA2, TGFBI, FBLN2, CDH18, PLOD1, CPZ, GALNT7, COG6, NIPAL3, ZDHHC3, CHST14, CASTOR1,
RNF217, NREP, DSG2, PTPN21, RP11-61L23.2, WFDC2, MB21D2, SEMA4C, MSLNL, GALNT6, PTGS2, ZFP42, ZNF300P1, YWHAQ, PAM, ADAMTS2, IL36RN, ZC3H12C, TCP11L1, TP53I3, DEFB4B, TDRD9, PHKA1, KLF4, AKNAD1
